Gene group: Axonemal dynein intermediate chains (DYNA-IC)
Species: Drosophila melanogaster
Database: FlyBase gene groups
Identifier: FBgg0000386
Parent terms: subgroup of Dynein intermediate chains (DYN-IC)
Child terms with annotated genes: Axonemal outer arm dynein intermediate chains (DYNOA-IC) (4); Axonemal inner arm dynein intermediate chains (DYNIA-IC) (3)

Axonemal outer arm dynein intermediate chains (DYNOA-IC) (4):
- CG9313 (uncharacterized protein)
- CG10859 (uncharacterized protein)
- CG1571 (uncharacterized protein)
- Dnai2 (dynein, axonemal, intermediate chain 2)

Axonemal inner arm dynein intermediate chains (DYNIA-IC) (3):
CG13930 Dic61B mmm
